Organism: Macaca mulatta
Source: Gene Ontology annotations
Aspect: biological process
Evidence codes: IEA electronic annotation; ISS sequence or structural similarity

Genes annotated directly (3):
- C1QC (complement C1q C chain): involved in, IEA
- ADIPOQ (adiponectin, C1Q and collagen domain containing): involved in, IEA; ISS
- RARA (retinoic acid receptor alpha): involved in, IEA

Further genes annotated to more specific terms (1):
INPP5D

GO term: negative regulation of granulocyte differentiation
Any process that stops, prevents, or reduces the frequency, rate or extent of granulocyte differentiation.
Identifier: GO:0030853
Synonyms: down regulation of granulocyte differentiation; down-regulation of granulocyte differentiation; downregulation of granulocyte differentiation
Parent terms: is a negative regulation of myeloid leukocyte differentiation; is a regulation of granulocyte differentiation
Regulates: negatively regulates granulocyte differentiation
Child terms with annotated genes: negative regulation of neutrophil differentiation (1)
